TG(20:1(11Z)/24:0/20:3(5Z,8Z,11Z))
Homo sapiens, Harmonizome dataset HMDB Metabolites of Enzymes

Link: http://www.hmdb.ca/metabolites/HMDB50415
Set type: metabolite
Association: protein-metabolite associations by manual literature curation
Measurement: association by literature curation

Genes (34):
CPT1A, APOB, MGLL, PNLIP, PNLIPRP2, PNPLA3, CD36, CPT2, MOGAT2, LIPG, SLC27A1, MOGAT3, APOC3, APOA5, PNLIPRP1, LIPA, CPT1B, APOA1, CEL, CES1, APOE, MOGAT1, LIPE, MTTP, LPL,
LIPF, DGAT2, P4HB, PNPLA4, LIPC, CETP, APOA4, PLB1, DGAT1
